# intratubular

Organism: Homo sapiens
Source: Harmonizome dataset GeneRIF Biological Term Annotations
Set type: biological term
Association: gene-biological term associations from literature-supported statements describing functions of genes
Measurement: association by literature curation

Genes (13):
PRMT5, GPER1, PTEN, PRDM1, MME, POU5F1, NEWENTRY, FASN, PDPN, CGB3, TCL1A, TFAP2C, TP63
